Multiple eyelid beaded papules
Homo sapiens, Human Phenotype Ontology gene annotations

Multiple beaded papules along the eyelid margins and inner canthus.

Identifier: HP:6000842
Synonyms: Moniliform blepharosis
Parent terms: is a Abnormal eyelid morphology

Genes with this phenotype in their diseases (1):
- ECM1 (extracellular matrix protein 1): lipoid proteinosis (OMIM:247100, 1/1)
